vacuolar acidification (GO:0007035)
Caenorhabditis elegans, WormEnrichr library GO Biological Process GeneRIF Predicted zscore

Set type: genes predicted for the term from their co-expression with genes already linked to it

Genes (199):
AC3.5, ace-2, acs-5, act-5, acy-3, adt-2, alp-1, ampd-1, aqp-7, asb-2, asp-2, atn-1, B0303.11, bar-1, bas-1, bcat-1, bcf-1, C05D12.3, C14H10.3, C18A11.3, C18B2.5, C18D11.1, C23H3.2, C39H7.4, C49A9.3,
cah-3, cah-4, cah-5, catp-7, ceh-18, clh-1, clik-2, cpna-1, cpz-2, csq-1, ctsa-2, ctsa-3.1, D2092.4, deb-1, dec-7, dhcr-24, dlk-1, dnbp-1, dpyd-1, dsc-4, egl-15, egl-8, eps-8, erm-1, exc-15,
F07A11.4, F09B12.3, F21D5.3, F22E12.1, F35H10.10, F36G3.1, F46H5.7, F49E2.2, F49E2.5, F53B3.6, F56F10.1, fbl-1, fbxl-4, fdgt-1, fkh-9, fut-8, gas-1, gcp-2.1, gcst-1, gei-1, glt-1, got-1.2, gtl-1, gyg-1, H43E16.1,
haf-4, haf-9, hex-2, hpo-34, hrg-11.3, ifa-1, ifb-1, ifb-2, ifbp-1, ifc-1, ifc-2, ifd-1, ifo-1, ifp-1, inx-16, itx-1, jph-1, K03B8.6, K09A9.6, K09G1.1, K11D9.3, kcc-2, kin-1, kin-2, kin-29,
kola-1, kvs-5, lec-3, lev-11, lim-9, mans-2, maph-1.1, math-26, mca-2, mct-3, mct-4, mlc-1, mrp-1, mua-6, mup-2, myrf-1, ncs-2, ncx-1, ncx-2, nep-17, nep-2, nep-22, nhx-2, nkb-1, nkb-3,
nrfl-1, pat-12, pat-2, pcp-1, pcp-2, pcp-3, pept-1, pes-7, pho-1, pitp-1, ptr-14, ptr-21, R07E3.1, R09H10.5, rskn-2, saeg-1, sams-1, scav-1, sdha-1, slc-36.2, sma-5, smp-2, snf-3, soc-2, spig-11,
spin-1, sptl-2, srlf-32, strt-10, T08B1.1, T12D8.9, T16G12.1, T19D12.1, T21B6.3, T23E7.2, tax-6, test-1, tmem-24, tni-4, trak-1, ttr-18, ttr-31, twk-8, tyr-6, ucr-2.2, unc-15, unc-43, unc-52, unc-82, vha-11,
vha-12, vha-13, vha-14, vha-15, vha-16, vha-19, vha-20, vha-4, vha-5, wdr-62, xdh-1, Y102A11A.3, Y16B4A.2, Y32F6A.4, Y43E12A.2, Y43F8B.1, Y45F10B.13, Y54F10AM.8, ZC190.4, ZC434.9, zipt-13, ZK121.2, ZK1321.4, zyx-1
